# Chromosome 3

Organism: Gallus gallus
Source: miEAA, miRBase Chromosomes mature

microRNAs (91):
gga-miR-199b, gga-miR-6568-5p, gga-miR-1686, gga-miR-1329-3p, gga-miR-12259-3p, gga-miR-4732-5p, gga-miR-30c-5p, gga-miR-7464-3p, gga-miR-12259-5p, gga-miR-12264-3p, gga-miR-12260-3p, gga-miR-3526, gga-miR-6687-3p, gga-miR-6697-5p, gga-miR-6699-5p, gga-miR-217-5p, gga-miR-1454, gga-miR-216b, gga-miR-12264-5p, gga-miR-1649-5p, gga-miR-30c-2-3p, gga-miR-7463-3p, gga-miR-6605-5p, gga-miR-1677-3p, gga-miR-1784b-5p,
gga-miR-1784b-3p, gga-miR-30a-3p, gga-miR-133b, gga-miR-1598, gga-miR-12263-5p, gga-miR-456-3p, gga-miR-216c, gga-miR-12261-3p, gga-miR-1756b, gga-miR-1734, gga-miR-7465-5p, gga-miR-6702-5p, gga-miR-12260-5p, gga-miR-1767, gga-miR-12265-3p, gga-miR-194, gga-miR-12265-5p, gga-miR-12261-5p, gga-miR-1641, gga-miR-135b, gga-miR-6634-5p, gga-miR-1784-5p, gga-miR-6568-3p, gga-miR-1649-3p, gga-miR-1712-5p,
gga-miR-7464-5p, gga-miR-215-3p, gga-miR-1740-3p, gga-miR-6678-3p, gga-miR-7462-3p, gga-miR-217-3p, gga-miR-6633-5p, gga-miR-6690-5p, gga-miR-1451-3p, gga-miR-6580-3p, gga-miR-7465-3p, gga-miR-1712-3p, gga-miR-1329-5p, gga-miR-6711-5p, gga-miR-456-5p, gga-miR-1792, gga-miR-7462-5p, gga-miR-6640-5p, gga-miR-1717, gga-miR-206, gga-miR-1740-5p, gga-miR-6578-3p, gga-miR-6583-5p, gga-miR-1660, gga-miR-1451-5p,
gga-miR-6542-3p, gga-miR-1677-5p, gga-miR-6542-5p, gga-miR-6582-3p, gga-miR-6582-5p, gga-miR-30a-5p, gga-miR-6578-5p, gga-miR-6580-5p, gga-miR-12263-3p, gga-miR-7463-5p, gga-miR-6631-5p, gga-miR-12262-5p, gga-miR-215-5p, gga-miR-216a, gga-miR-6655-5p, gga-miR-6670-5p
